# thickened calvaria

Organism: Homo sapiens
Source: Harmonizome dataset HPO Gene-Disease Associations
Set type: phenotype
Association: gene-phenotype associations by mapping disease genes to disease phenotypes
Measurement: association by data aggregation

The presence of an abnormally thick calvaria. (Human Phenotype Ontology, HP_0002684)

Genes (18):
- MAN2B1 (mannosidase alpha class 2B member 1)
- RPS6KA3 (ribosomal protein S6 kinase A3)
- COL11A1 (collagen type XI alpha 1 chain)
- TNFRSF11B (TNF receptor superfamily member 11b)
- ERCC8 (ERCC excision repair 8, CSA ubiquitin ligase complex subunit)
- HPGD (15-hydroxyprostaglandin dehydrogenase)
- LRP5 (LDL receptor related protein 5)
- GNPTAB (N-acetylglucosamine-1-phosphate transferase subunits alpha and beta)
- GNAS (GNAS complex locus)
- ERCC6 (ERCC excision repair 6, chromatin remodeling factor)
- AMER1 (APC membrane recruitment protein 1)
- CSF3R (colony stimulating factor 3 receptor)
- DYM (dymeclin)
- PHF6 (PHD finger protein 6)
- SMAD4 (SMAD family member 4)
- AGA (aspartylglucosaminidase)
- RUNX2 (RUNX family transcription factor 2)
- SLC17A5 (solute carrier family 17 member 5)

Link: http://compbio.charite.de/hpoweb/showterm?id=HP:0002684
